# septostriatal part of the olfactory tuberculum

Organism: Mus musculus
Source: Enrichr library Allen Brain Atlas
Set type: genes expressed above or below the brain average in a brain structure
Resource: http://www.brain-map.org/

Up-regulated or higher (301):
Cln3, C10ORF10, Loxl1, Nrg4, Shmt2, Trps1, Sell, Gjb5, Crybg3, CYP3A7, Ermap, Lox, Ivns1abp, Slc5a11, Slc25a24, Degs2, Shq1, Pgm2, Tmprss11d, Ap1m2, Adam12, C1qtnf3, Vsig2, Zbtb2, Kprp,
Tac1, Angptl7, Eya2, Styxl2, Hsd3b1, Rnase13, Pus10, Nphs2, Chad, Sigirr, Orc5, Mfsd6l, Cdc42ep5, Apex2, OR1I1, Pik3cg, Enox2, Il5, Tmem161b, Vav1, Rpp21, Cnot6l, Krt14, Fgf8, Erlin1,
Alx3, Zcrb1, Gnal, Kcne4, Slc26a3, Adora2a, Lenep, Msh4, Mcm4, Tnrc18, Stab1, Lypd4, Robo1, Muc13, Slc46a2, Rtl3, Sertad4, Derl3, Efhd1, Nipsnap3a, Myoz1, Pwp1, Gcnt3, Slc6a18, Slc12a1,
Snx25, Slc30a10, Prr15l, C14ORF180, Chrm4, Smg5, Pou3f4, Kazn, Upb1, Chmp1b, Dppa4, Ccin, Tnfrsf13c, Gpr6, Rlbp1, S100pbp, Usp37, Nufip2, Crabp2, Bcr, Cxcr2, Il17b, Slc13a1, Dmbt1, Sass6,
Rnasel, Spata13, Spag11b, Tacr1, Gpr88, Nufip1, Tmtc1, Mob3b, Cimap1c, Tbc1d8, Panx3, Prg3, Trhr, Ccl19, Myo15a, Noxa1, Otof, Sema5b, Tbx2, P2ry10, Pde4b, Ticam1, Gpr149, Ccdc146, Adcy5,
Meox2, Cngb3, Krt15, Cyp26a1, Fcgr2b, Lyl1, Filip1, Zic5, Lrrc40, MGC50722, Aadac, Psma8, Pdik1l, Slc13a2, Cbr3, Snx11, Pcsk4, Wnt2, Wdhd1, Lrrc38, Crisp2, Klhl10, Abcc6, Gucy1a1, Vpreb3,
Kti12, Mchr1, Npffr2, Gdf15, Pttg1ip, Pptc7, Tnfaip2, Hscb, Cinp, Nlrp9b, Pde7b, Slamf7, Slc6a6, Txnrd2, Steap1, Mpeg1, Ppp1r7, Fastkd5, Ccdc125, Tomm70a, Ntrk1, Ric8b, Nudcd2, Sytl5, Gprc5a,
Hephl1, C20ORF195, Peli1, C1ORF53, Arl6, Son, Slc6a13, Mzf1, Ythdf2, Dydc1, Il1r2, Drd1, Ino80c, Vezf1, Dpp4, Tsga13, Slc16a10, Strn, Pebp4, G6pc1, Col5a2, ZNF14, Gprin3, Phf2, Il17f,
Plac1, C17ORF58, Grn, Adamts18, Prpsap1, Xpc, Art5, Gdpd3, Ppp1r1b, Setd4, Tbc1d10c, Isl1, MZT2A, Svbp, Insl5, Pdyn, Tslp, Cebpe, Gng7, Tmtc2, Rnase1, Mustn1, Hes1, Aqp7, KIAA1751,
Pde10a, Slc22a2, Lipt1, Hacl1, Ppp1r2, Lamc3, Drd2, Vps37c, C1qtnf6, Smtn, Fgl2, Sft2d2, Eno4, Vrk2, Adam29, Fgfbp1, Gnpda2, Adat2, Fgd6, Gemin4, Prap1, Galnt4, Birc3, Ciz1, Penk,
Mogat1, Kcna5, Fzd10, Dntt, Cdhr3, Chst10, Spaca7, Arhgap28, Isg20, Wdr72, Rasd2, Shc1, Bmper, Osbpl8, Zbed3, Bet1, Rasgrp2, Terf1, Jmjd8, Zswim6, Sgcd, Pcdhb12, Lrrc63, Htr3b, Tex22,
Nupr1, Aldh3a1, Cd300ld, Nup93, Nudt16, Zhx1, Serpina9, Ddx5, Shroom1, Slc25a29, Pard3, Npy1r, Rgs9, Ms4a8a, Fuz, Hhat, Bhmt, Islr, Best2, Zp2, Rarb, Cxcl10, Lrrn3, Trat1, Grk1,
Abhd15

Down-regulated or lower (300):
Irak4, Astn2, Uncx, Tcap, Numa1, Tbc1d25, Klhdc10, Kndc1, Scel, Ccdc102a, Fads3, Slc12a2, Nfe2l3, Flywch2, Kif7, Limk1, G6pc3, Mast1, Odf2, Itprid1, Grm8, Chchd7, Zkscan6, Mcam, Kcna2,
Ephb2, Atg4b, Sirt6, Uba3, Soat2, Higd2a, Emb, Foxr2, Thsd4, Mgat2, Lingo2, Klb, Nckipsd, Cadm3, Scamp1, Tbc1d1, Clk3, Nup37, Wscd1, Plcxd2, Pard6a, Sgpp2, Met, Ifnb1, UGT1A4,
Rere, Sh2d3c, Polrmt, Aldh7a1, Ramac, Ndufa12, Ercc3, Rabac1, Nfic, Msl1, Pnliprp1, Nprl3, RPS4Y1, Cfap57, Cytl1, Fndc4, Inpp5e, Fastkd1, Atg3, Mrm1, C7ORF55, Cdh1, Rdm1, Chst8, Sema4d,
Ate1, C3ORF20, Cdh22, Onecut2, Cxcr6, Ak8, 6430548M08Rik, Pex5l, Nsun4, Srgap2, Gnrhr, Flot2, Septin7, Loxl2, Hp, Sri, Pdcd2, Myo1d, Eif4b, Nid1, Mtrr, Apba1, Ubash3b, Cisd3, Ddx59,
Tubb2b, Dixdc1, Lrrc23, Pttg1, Psd4, Tmem59l, Arl5b, Lamp1, Acaca, Atp8a2, Tsen2, Nek3, Cecr2, Polr2a, Ereg, Zfp128, Flnb, Hmbox1, Gria4, Mob1b, Sord, Mrgprf, Pofut1, Ddx20, Kcnn1,
Npr3, Pcdhgc4, Marchf1, Dock9, Nhlrc1, Sncg, Cd82, Poglut1, Ubxn7, Pdia4, Dusp12, Glrx3, TMEM110-MUSTN1, Sqle, Pla2g7, Usp14, Il10ra, Clasp1, Dolk, UTP14C, Insig1, Dipk1b, Gcn1, Me1, Timm8b,
Elovl1, Dynlt5, Anln, Selenom, Lamtor2, Sema4f, Samm50, Hdx, C7ORF49, Ttc33, Hcn1, Kremen2, Pfkfb1, Ift122, Dvl1, Htr2b, Fermt3, Cdh20, Serpinb6a, Slc16a12, Tmem167, Tmem8b, Clcn6, Spata4, Cadps,
Hmx3, Haao, Pgk1, Hrh4, Sanbr, Nudt22, Cbln1, Htra2, Prr5l, Maea, Acox2, Zfp512, Fam111a, Bend6, Glt8d2, Rap1gap2, Nat2, Gdi2, Naxe, Cdk14, Alg2, Otx2, Anks1, Arhgap42, Osmr,
Amtn, Hdac3, Cenpw, Ggct, Ltbp3, Ifi35, Ypel4, Ncor2, Jdp2, Pgap6, Psmb7, Mical2, Taf4b, Stard6, Srp19, Tspan2, Ltn1, Doc2a, Rora, Inpp5d, Stk39, Pgp, Tulp4, Etnk2, Mtss2,
Exoc1, Dcaf6, Dcun1d1, Bcap31, Cbln2, ZNF606, Zmat2, Fn3k, Chst3, Ccdc85a, Eef2, Mastl, Cript, Plcb4, Spin4, Sele, Fam149a, Zfp609, Rdx, Herc2, Plekhb1, Atp13a2, Iqgap1, Frmd5, Sh3gl2,
ZNF175, Sv2b, Pirb, Nsrp1, Sp1, Nars1, Cul9, Drg2, Lsamp, C11ORF95, Ankrd13d, Whamm, Kansl3, Aifm3, Il12b, Fat1, Foxn2, Dnajc6, Ccdc82, Il4ra, Fnbp1, B3gat2, Rps8, Nqo2, Adipor2,
Nme1, Hsh2d, Rab9b, Ifit2, Krt1, Kif3c, Fam107b, Elovl7, Styk1, Lgsn, Acap1, Slc10a6, Ndufa6, Atmin, Ei24, Trim59, Vps13a, Lgi3, Spns2, Lepr, Itpr2, Bach1, Nudt12, Tmc3, Crim1
